# decreased apoptosis in tail

Organism: Xenopus laevis
Source: Xenbase phenotype annotations

A decreased occurrence of apoptotic process in tail.

Genes whose perturbation gives this phenotype (1):
- thra.L (thyroid hormone receptor alpha L homeolog): DNA injection PMID:12761852

Identifier: XPO:0137046
